# pre-eclampsia

Organism: Homo sapiens
Source: Enrichr library Jensen DISEASES
Set type: genes associated with a disease
Resource: http://diseases.jensenlab.org/

Genes (45):
FSTL3 STOX1 SERPINB2 LNPEP INHBB PLAC1 FGR HTRA4 KISS1 MIR518B MIR520H HADHA ACVR2A ERVW-1 GCM1 LGALS13 HSA-MIR-526A PIGF ATP5MK AFP TAC3 INHA SIGLEC6 HLA-G HSA-MIR-519D-3P
ENG VANGL2 CSF1R ERVFRD-1 PLAC4 HSA-MIR-520A-5P HSA-MIR-517C-3P HSA-MIR-210-3P CTBS PAPPA2 STOX2 HSA-MIR-517-5P HLA-C LCN8 CLASRP PROK1 HSA-MIR-525-5P HSA-MIR-516B-5P ADAM12 SPTB
